Organism: Bos taurus
Source: Gene Ontology annotations
Aspect: cellular component
Evidence codes: IEA electronic annotation

Genes annotated directly (1):
- PTPRC (protein tyrosine phosphatase receptor type C): located in, IEA

Further genes annotated to more specific terms (181):
PPP2R1B LIPE CTSD RTN4R MAPK3 NPC1 SMO TNFRSF1A PLPP2 ADRA1A ABCB4 LCK SERPINH1 LRRK2 STOML2 PARK7 HYAL2 DLL1 BACE1 GPC1 ASAH2 MME RTN4RL1 CAVIN3 S100A10
TAOK3 KCNQ1 EMP2 AKAP5 TGFBR1 TPP1 TLR2 MAG CAV1 POPDC1 CDH15 STOML1 TRAF2 LAMP1 AHNAK CLN3 GLIPR1L1 CAVIN2 ATP1A4 HTR2A ATP2B4 SLC2A4 GP6 STIM1 PRKAR2A
P2RX1 LYN CD36 HCK SMURF2 LAMTOR1 EEIG1 NEU3 ADRA1B S1PR1 ANGPT1 CALHM1 DAG1 TGFBR2 SMPD1 KDR ABCA1 ITGAL ARID3C OLR1 SYNJ2 SHH ADCY1 BMPR2 BTK
F2R CD244 EFNB1 PGK1 SKAP1 SLC6A4 ITGB2 IL6ST PPP2CA PRKACA SULF1 PTGIS ERLIN2 FAS PRNP STAC2 GPRC5B LRP8 ATP1A1 ENTPD1 VAMP2 PODXL MAPK1 KCNA5 CLIP3
KIF18A ADD2 SRC JAK2 CD44 TNFRSF11A STX4 CD177 ORAI1 CDH1 PLPP1 VDAC1 LYPD4 CHP1 SCN5A LOC518526 CARD11 PRTN3 IRS1 PTCH1 HDAC6 NOS1 FYB2 RECK CYBB
ABCG2 CAVIN1 ARID3A EPHB1 SELE DLC1 THY1 EFHD2 EGFR PLCG2 NFAM1 TNR SCARB1 NTSR1 PPT1 ADAM17 PLPP3 TFPI PRKAR1A SLC6A3 FYN HPSE ITGAM IKBKB CD79A
FLOT2 SLC1A1 PAG1 TRABD2B CAVIN4 TLR6 CD4 LCP2 CAV2 PECAM1 DPP4 CD14 FAIM2 ADGRG1 CXADR PIKFYVE SDCBP CAV3 FXYD1 SLC8A1 SLC2A1 FLOT1 MS4A1 KCNMA1 SLC9A1
LDLR LRP6 ADCY8 NOS3 RTN4RL2 GPM6B

GO term: membrane microdomain
A membrane region with a lipid composition that is distinct from that of the membrane regions that surround it.
Identifier: GO:0098857
Parent terms: is a membrane
Child terms with annotated genes: membrane raft (182); caveola neck (1)
